TIGD7 (tigger transposable element derived 7)
Homo sapiens, ChEA3 tissue library, brain

Content: genes co-expressed with the factor in samples of this tissue

Co-expressed genes (300):
RP11-219H23.1 RP11-313H3.1 BSPH1 ZNF263 TENT5C AC108479.2 SLC25A39P2 SPDYC CTC-470E21.1 HBM CYCSP41 FTH1P26 GYPE HMGN2P36 RP11-42L13.3 DAP3P1 OR51B4 OR8B8 SLAMF6P1 ETV1 SEPTIN7 TUBB1 COX6CP14 HAT1 RP11-622C24.1
STMN1 CAMK2D LRRC53 ABCA1 RP1-106C24.1 DNAI7 KEL PFN2 CIMAP1A PTPRZ1 GAD1 SEMA6D RAC1P7 AKR1B1P4 HBZ AF241726.2 TPTE2P3 BEST3 ZNF644 SLC30A10 EPRS1 SDCBP CDK2AP2P2 SNRPGP10 MGAT4D
FPGT FABP7 KTN1 RP11-72K17.1 RP11-730B22.1 CALM2 ARHGEF6 AHSP CTC-281F24.5 PFKFB2 NFE2 RAB18 ROBO2 ACSL3 DLX6 ZC3H10 TFPI CDC42BPA SRI TASOR RHAG SEMA5A BNIP3L FAM171B HMGCS1
DBI DCTN4 XX-CR54.1 C3orf70 VN2R10P ZNF436 FRYL SLC25A40 BLVRB ANKRD10 SUB1 WDR36 GPR119 CAPZA2 C6orf62 SEMG1 HOPX ARID4A ALK SLC41A2 CPNE8 CTC-250P20.1 PYY2 LRRCC1 CARS2
NIPSNAP3B BCLAF1 RP11-874G11.1 SALL3 IL31 SRSF3 UBA6 PCMTD2 SET RGS17 KANSL1L PDCD10 DMTF1 RP11-136I13.2 CCDC66 ABCD3 MED21 ANGPTL1 CCNE2 MAP3K1 DDX3X RNF180 ADAMTS3 DYNLT3P2 PGM3
DDX6 RDX PHKB RP11-642E20.5 ZNF418 AC009977.1 TXNP5 ALDH9A1 XXBAC-BPG111L9.8 RP11-578F21.6 CCDC82 ITPRID2 MOXD1 DOCK7 DNAJC19P1 CASP8AP2 TSLP WDR11 ZNF638 MEGF9 CCDC88A CSNK1A1 RP11-572P18.1 COLGALT2 MORF4L2
TFDP3 UBR5 TMBIM6 NPL ORC4 FDPSP5 CTC-352P4.1 PPP1R12A CA5BP1 CAT EPM2AIP1 CLK1 SCRN3 EXOC1 PPP1CB RAB31 LRRC30 RAB11A LIFR ELOCP20 ETV4 HSPE1-MOB4 RP1-281E18.1 STIM2 RHOJ
SLC1A3 BLZF1 AHCTF1 UQCRHP2 ST6GALNAC5 MMADHC AP5M1 RP4-635E18.9 SOS2 EEF1GP7 ITGB8 MATR3 HEMGN ZNF880 LRRC40 BPGM MARCKS DDX5 RP11-339D20.1 ZUP1 SRGAP2C KDM6A EXOC5 RP4-725K1.1 TCF12
JMJD1C NXF4 LRRC3B DPF3 KIAA0586 SMARCAD1 MRPL22P1 WRN MSMO1 NAA25 SLC35F1 RIMKLB TOP2B THOC2 CA12 ARL6IP1 MMP16 AC006483.5 SLC25A37 SLC22A4 RCAN1 CTD-2319I12.3 ETNK1 CICP2 RP11-166O4.4
SDCBPP3 RIF1 RP11-345K9.3 SETBP1 SEPTIN11 RP11-383G10.1 EIF4G2 ZNF480 MRPL42 WDR20 MIR9-1HG TMCC1 RP11-1081M5.3 PGBD2 MEIS3P1 GNAI3 BZW1 SWAP70 RARS1 FNDC3B SNX14 RAP1GDS1 AP002962.1 SOX4 PAG1
TRIB2 CUL2 ZNF81 HNMT NCOA1 DNM1L ZNF774 CHD1 MEX3C UBE4A SLC10A4 KLHL9 SRGAP2 FICD SF3B1 CBX3P3 KAT2B AP000721.4 H2AZ1 FECH PARP9 CACNB2 DYNLT3P1 SRSF6 RP11-98J23.2
CEP162 HBG2 GS1-383H3.6 IGKV2D-38 GOLGA2P4 GFM1 ZC3H14 COQ3 AGPS STXBP3 TTC3 HSPA8P13 ALAS2 HNRNPA1P72 BNIP2 WTAP XPO1 SSX3 RFTN2 ADAM9 HBZP1 PIGK USP47 DAZL LIMA1
